Gene list: KEGG_CHRONIC_MYELOID_LEUKEMIA
Species: Homo sapiens
Database: MSigDB 2026.2.Hs, KEGG legacy pathways
Description: Chronic myeloid leukemia. Chronic myelogenous leukaemia (CML) is a biphasic disease, initiated by expression of the BCR/ABL fusion gene product in self-renewing, haematopoietic stem cells (HSCs). HSCs can differentiate into common myeloid progenitors (CMPs), which then differentiate into granulocyte/macrophage progenitors (GMPs). HSCs can also differentiate into common lymphoid progenitors (CLPs), which are the progenitors of lymphocytes such as T cells and B cells. The initial chronic phase of CML (CML-CP) is characterized by a massive expansion of the granulocytic-cell series. Acquisition of additional genetic mutations beyond expression of BCR/ABL causes the progression of CML from chronic phase to blast phase (CML-BP), characterized by an accumulation of myeloid or lymphoid blast cells. The BCR/ABL fusion gene encodes p210BCR/ABL, an oncoprotein, which, unlike the normal p145 c-Abl, has constitutive tyrosine kinase activity and is predominantly localized in the cytoplasm. The tyrosine kinase activity is essential for cell transformation and the cytoplasmic localization of BCR/ABL allows the assembly of phosphorylated substrates in multiprotein complexes that transmit mitogenic and antiapoptotic signals. Additional cytogenetic and molecular changes are frequently found in patients with CML during the progression of the disease from chronic to blast phase. Some of the genetic changes include mutations in TP53, RB, and CDKN2A (also known as p16INK4A), or overexpression of genes such as EVI1. Additional chromosome translocations are also observed, such as t(3;21)(q26;q22), which generates AML1/EVI1. AML1/EVI-1 represses TGF-beta-mediated growth inhibitory signal.
Exact source: hsa05220

Members (73):
ABL1, AKT1, AKT2, AKT3, ARAF, BAD, BCL2L1, BCR, BRAF, CBL, CBLB, CBLC, CCND1, CDK4, CDK6, CDKN1A, CDKN1B, CDKN2A, CHUK, CRK, CRKL, CTBP1, CTBP2, E2F1, E2F2,
E2F3, GAB2, GRB2, HDAC1, HDAC2, HRAS, IKBKB, IKBKG, KRAS, MAP2K1, MAP2K2, MAPK1, MAPK3, MDM2, MECOM, MYC, NFKB1, NFKBIA, NRAS, PIK3CA, PIK3CB, PIK3CD, PIK3CG, PIK3R1, PIK3R2,
PIK3R3, PIK3R5, PTPN11, RAF1, RB1, RELA, RUNX1, SHC1, SHC2, SHC3, SHC4, SMAD3, SMAD4, SOS1, SOS2, STAT5A, STAT5B, TGFB1, TGFB2, TGFB3, TGFBR1, TGFBR2, TP53
